# HINFP (histone H4 transcription factor)

Organism: Homo sapiens
Source: ChEA3 tissue library, ovary
Content: genes co-expressed with the factor in samples of this tissue

Co-expressed genes (300):
FAM221A SLC35E3 GABPB2 RPS6KA5 TRIM72 RASEF TOGARAM2 TAF8 SSTR2 ZNF556 BORCS8 ORAI2 LRMDA SFI1 SAG GNRHR2 CCDC122 ZNF445 ADAMTS4 CACNA1A PCSK7 TSPAN10 ZBTB25 POU2AF1 MAB21L3
IGHVII-30-43 MYLK3 ZNF26 ZBTB8A LRRC57 PCDHA4 AP1M1 KLRD1 ZNF382 METTL2B MPV17L CYSLTR1 ASB3 FAM228B ZNF506 FBXL18 WDPCP NUPR1 NDUFV3 CHST12 ASTN2 RPAP2 RP11-566K19.12 C4orf36 HELB
PEX26 RP11-286N22.8 ADAMTSL3 MIPOL1 HMGB1P39 RP11-124L9.2 HNRNPA1P54 CLN5 STK33 AC092933.4 BTBD19 CCL5 AL354828.2 CYB5R5 HLA-V NOPCHAP1 RP11-814E24.1 SSBP2 CCDC125 ZKSCAN3 CYP3A5 ZC3H11D NECTIN4-AS1 KIAA1328 SPIRE2
C12orf76 C2orf92 PDE4C RP11-229P13.2 ZNF101 ATP9B AC009060.1 FGF13 BCAS4 LRTOMT HLA-DQA1 SEPTIN7P2 AL691477.1 ABCC9 CFAP92 TRMT9B YIPF4 TMEM266 FAM241A TMEM45A CA5A BLOC1S6 PIGL RILPL2 NIBAN3
CDKL5 AL353898.1 ZNF66 ZNF557 MROH7 ZSWIM1 TRAPPC2 NEGR1 CCT6B REXO1L1P DPPA4 MTRFR AC007347.1 DACT3 PDE12 P2RX5-TAX1BP3 TMEM212 ATP10B IGHVII-20-3 PXMP4 ZNF844 OPHN1 SOD2 AGO3 CLN3
TBC1D8B MORC4 ZNF8 GDPGP1 FRK ZNF665 INTU RP11-44M6.3 FSIP2 L2HGDH AC004824.1 AC004824.2 USHBP1 TMEM192 PDZD7 MED28 TCAF2 ZNF585B GSTO2 ATAD3C ACTR3BP2 ZNF383 SLC4A1APP2 PPIL6 PIPSL
TANGO2 ZNF426 AP4S1 LSAMP METTL21A SLC9A4 AC144838.2 TCF23 ZNF397 CT476828.21 CT476828.5 SKINT1L TSLIG3C EPB41L4A OLA1P3 XPNPEP3 SLC38A6 DNASE1 FEM1A CTB-159G17.3 MTCO1P47 MTCO1P49 MTCYBP15 CACNA1D MDM4
RP11-111M22.2 PCSK5 LAIR1 TCEANC2 SYTL1 TRAF3IP2 HEMK1 EFCAB11 CRYZL1 MORN3 MTND2P7 PGPEP1 ZNF774 TMEM91 ATXN3 MR1 BTBD7P1 ST3GAL2 DAPK2 ARMC10 MTND6P14 SLC4A8 RP11-25D10.2 AC073657.1 MTO1
HYKK ZSCAN30 RP11-809N15.3 MTND2P33 AL645728.1 AC019109.1 GATD1 CTA-369K23.1 AC131263.1 SZT2 RDH13 CCNT2P1 ZNF273 KLLN RP11-59E19.3 RP11-331G2.6 HHLA2 PPP1R26P3 KCNK6 ZNF554 TRIM73 EFCAB12 GTF2IRD2 RP11-74M13.4 ZNF713
P2RX4 CFAP53P1 CFAP74 ICOSLG ODF2L ZNF829 SFXN2 PCDHGA6 LAT2 GRM2 MTND2P20 RP11-335L23.2 VRK3 CHRNB4 ZNF490 PEAK1 ZNF37BP CNR2 MOG ZNF791 TSSC2 MTND6P15 RP11-1217F2.18 VPS28 DRAXIN
KPNA5 NOL9 MTND5P17 FMO10P AL049794.1 RP11-270M14.1 CFAP69 AC073065.3 LYRM7 P2RX7 SNX22 PCDHGA8 NANOG EXOSC6 RP11-740C1.2 AC018717.2 SACK1F PLEKHM1P1 CT476828.20 BTBD9 ELMOD3 TIPE1 ZNF674 MTND6P2 NEDD4
CSF2RA DMAC2L MROH4P TARM1 ANAPC5 AC090154.1 BCL2L14 ABRAXAS1 KCNB1 AFMID IGSF6 NEFMP1 ZNF154 AC009299.4 CFAP54 MAGI2 MTND2P22 MPTX1 ALG14 SPRYD4 AC062016.2 TBC1D24 AL596220.1 IRF1 ZNF7
